# PD182453

Organism: Homo sapiens
Source: Probes & Drugs

Targets (18):
- GRIK4 (glutamate ionotropic receptor kainate type subunit 4): biochemical pActivity 4.28
- GRIK5 (glutamate ionotropic receptor kainate type subunit 5): biochemical pActivity 4.28
- GRIA4 (glutamate ionotropic receptor AMPA type subunit 4): biochemical pActivity 4.74
- GRIA2 (glutamate ionotropic receptor AMPA type subunit 2): biochemical pActivity 4.74
- GRIN2C (glutamate ionotropic receptor NMDA type subunit 2C): biochemical pActivity 4.38
- CA9 (carbonic anhydrase 9): biochemical pActivity 8.11
- GRIN2D (glutamate ionotropic receptor NMDA type subunit 2D): biochemical pActivity 4.38
- GRIN3B (glutamate ionotropic receptor NMDA type subunit 3B): biochemical pActivity 4.38
- GRIK3 (glutamate ionotropic receptor kainate type subunit 3): biochemical pActivity 4.28
- GRIN2A (glutamate ionotropic receptor NMDA type subunit 2A): biochemical pActivity 4.38
- GRIN3A (glutamate ionotropic receptor NMDA type subunit 3A): biochemical pActivity 4.38
- CA12 (carbonic anhydrase 12): biochemical pActivity 8.24
- GRIA3 (glutamate ionotropic receptor AMPA type subunit 3): biochemical pActivity 4.74
- GRIK2 (glutamate ionotropic receptor kainate type subunit 2): biochemical pActivity 4.28
- GRIK1 (glutamate ionotropic receptor kainate type subunit 1): biochemical pActivity 4.28
- GRIA1 (glutamate ionotropic receptor AMPA type subunit 1): biochemical pActivity 4.74
- GRIN2B (glutamate ionotropic receptor NMDA type subunit 2B): biochemical pActivity 4.38
- GRIN1 (glutamate ionotropic receptor NMDA type subunit 1): biochemical pActivity 6.7
